Organism: Homo sapiens
Source: Enrichr library Rummagene transcription factors
Set type: gene sets mined from supplementary tables of open-access papers
Resource: https://rummagene.com/

Genes (15):
- JUN (Jun proto-oncogene, AP-1 transcription factor subunit)
- RARG (retinoic acid receptor gamma)
- FOS (Fos proto-oncogene, AP-1 transcription factor subunit)
- PPARD (peroxisome proliferator activated receptor delta)
- RARA (retinoic acid receptor alpha)
- ETS1 (ETS proto-oncogene 1, transcription factor)
- NOTCH1 (notch receptor 1)
- BCL6 (BCL6 transcription repressor)
- MAFB (MAF bZIP transcription factor B)
- EGR2 (early growth response 2)
- PRDM1 (PR/SET domain 1)
- DDIT3 (DNA damage inducible transcript 3)
- PPARG (peroxisome proliferator activated receptor gamma)
- SNAI3 (snail family transcriptional repressor 3)
- EGR1 (early growth response 1)

Gene set: PMC2810662-gb-2009-10-11-r121-S6.XLSX-Sheet2-MYB MYB
Study: PMC2810662
